Disease: Maternally Inherited Leigh Syndrome
Species: Homo sapiens
Database: Rat Genome Database disease ontology annotations
Identifier: DOID:9000973
Synonyms: Leigh disease, maternally inherited; Subacute necrotizing encephalomyelopathy maternally inherited
Parent terms: is a syndrome; is a Leigh disease
Evidence codes: EXP inferred from experiment; IAGP association of genotype and phenotype

Genes annotated directly (2):
- MT-ATP6 (mitochondrially encoded ATP synthase 6): EXP from CTD PMID:27129022; IAGP PMID:14598233; IAGP PMID:15709156; 1 more
- MT-ND1 (mitochondrially encoded NADH dehydrogenase 1): IAGP PMID:20301352
